Organism: Canis lupus familiaris
Source: miRDB v6.0
Method: targets predicted by MirTarget, scored from 50 to 100; a score above 80 is most likely real

Predicted targets, score 80 to 90 (12):
- CIP2A (cellular inhibitor of PP2A)
- FOXN2 (forkhead box N2)
- HOXD3 (homeobox D3)
- IKZF2 (IKAROS family zinc finger 2)
- MACROH2A1 (macroH2A.1 histone)
- NLK (nemo like kinase)
- PTPN4 (protein tyrosine phosphatase non-receptor type 4)
- RAB38 (RAB38, member RAS oncogene family)
- RALYL (RALY RNA binding protein like)
- STC1 (stanniocalcin 1)
- UBE2V1 (ubiquitin conjugating enzyme E2 V1)
- UBE2V2 (ubiquitin conjugating enzyme E2 V2)

Predicted targets, score 90 to 100 (5):
- CSNK2A2 (casein kinase 2 alpha 2)
- ETS1 (ETS proto-oncogene 1, transcription factor)
- MTF2 (metal response element binding transcription factor 2)
- NBEAL1 (neurobeachin like 1)
- OSBPL1A (oxysterol binding protein like 1A)

Transcript models since retired from RefSeq, score 80 or more (30):
- XM_014108550
- XM_005626558
- XM_014109203
- XM_005640347
- XM_014111091
- XM_005640344
- XM_003431631
- XM_014111089
- XM_014111515
- XM_005624991
- XM_014113291
- XM_005621914
- XM_014111090
- XM_541002
- XM_005640615
- XM_014111499
- XM_005619569
- XM_014106824
- XM_014111451
- XM_014122778
- XM_014111485
- XM_005631906
- XM_014110218
- XM_014121426
- XM_005626557
- XM_014111087
- XM_014110220
- XM_005615425
- XM_005621915
- XM_014110219

microRNA: cfa-miR-208b
